Phenotype: decreased corticotroph cell size
Species: Mus musculus
Database: Mouse Genome Informatics, Mammalian Phenotype annotations of single-gene genotypes
Description: reduced growth or small size of an anterior pituitary basophilic cell that produces adrenocorticotrophic hormone (ACTH)
Identifier: MP:0008427
Synonyms: reduced corticotroph cell size
Parent terms: is a abnormal corticotroph morphology

Genes whose perturbation gives this phenotype (1):
- Anxa1 (annexin A1): Anxa1<tm1Rjf>/Anxa1<tm1Rjf> PMID:17026533
